GO term: selenocysteine lyase activity
Species: Gallus gallus
Database: Gene Ontology annotations
Description: Catalysis of the reaction: L-selenocysteine + reduced acceptor = hydrogen selenide + L-alanine + acceptor.
Identifier: GO:0009000
Parent terms: is a carbon-sulfur lyase activity
Aspect: molecular function
Evidence codes: IEA electronic annotation

Genes annotated directly (1):
- SCLY (selenocysteine lyase): enables, IEA
